ISG15-specific peptidase activity
Canis lupus familiaris, Gene Ontology annotations

A thiol-dependent isopeptidase activity that cleaves ISG15 from a target protein to which it is conjugated.

Identifier: GO:0019785
Synonyms: ISG15-specific protease activity
Parent terms: is a cysteine-type peptidase activity; is a ubiquitin-like protein peptidase activity
Aspect: molecular function
Evidence codes: IEA electronic annotation

Genes annotated directly (1):
- USP18 (ubiquitin specific peptidase 18): enables, IEA
